Organism: Xenopus laevis
Source: Alliance of Genome Resources disease annotations
Evidence codes: IEA electronic annotation

Associated genes (2):
- atad1.L (ATPase family, AAA domain containing 1 L homeolog): implicated via orthology, IEA based on ATAD1 (Hsa)
- atad1.S (ATPase family, AAA domain containing 1 S homeolog): implicated via orthology, IEA based on ATAD1 (Hsa)

Disease: hyperekplexia 4
A hyperekplexia that is characterized by extreme hypertonia, stiff and rigid appearance and that has material basis in homozygous mutation in the ATAD1 gene on chromosome 10q23.
Identifier: DOID:0080581
Synonyms: ATAD1-related condition; HKPX4
Parent terms: is a autosomal recessive disease; is a hyperekplexia
